H3K36me3_MEL cell line_mm9_1
Mus musculus (genes given as human orthologs), Harmonizome dataset ENCODE Transcription Factor Binding Site Profiles

Set type: transcription factor binding site profile
Association: gene-transcription factor binding site profile associations by binding of transcription factor near transcription start site of gene in cell line
Measurement: transcription factor DNA-binding by ChIP-seq

Genes (673):
TOMM6, AMH, TLCD1, RPS29, JADE3, GPN1, GIGYF1, PRPF38B, SNORD100, SNORD69, DBF4, SNORA70, SNORD33, SLC45A4, PTPN23, RPL10A, EP400, ANAPC5, SNORD4A, MIR302B, DNAAF2, PHF5A, PRPF8, SAP25, MIR877,
SPTB, NAA38, MIR486-1, RPL39, NLGN2, SNORD66, CDK11B, GGNBP1, PHF7, GATAD2B, TUSC2, RPS26, SLC3A2, RPL11, MIR103A1, ZNFX1, RAD23A, SPAG5, SNORD57, TRIM62, C1QBP, MAPK1IP1L, TRIP13, HELZ, QRICH1,
RAB2B, MED10, SCARNA13, ENSA, CPOX, PHF23, MIR761, CCNL2, GABPB2, MIR424, DDB1, NPM3, TRIP11, U2AF2, BAIAP2L2, NDUFA7, PHTF1, ELOB, SNORD43, RPL12, TMEM86B, ARL2BP, GID8, MIR93, SSNA1,
SNORD15A, INTS15, LENEP, PSMC6, SMIM18, DAZAP2, NOP53, RPL8, TMA7, MIR301A, MRPL12, RHAG, CFL1, STRN4, TAL1, POLN, MTCP1, NCAPG2, VPS13D, RAD17, TSPAN31, SLC40A1, ZRANB1, ACTB, SERBP1,
IP6K2, SUPT16H, CLHC1, SCNM1, SNORD45B, YIPF4, C1orf35, ST6GALNAC6, POFUT4, SSR1, MIR326, POLG2, RTRAF, SNORA16A, MIR141, WDR13, EEF1B2, ZMYM2, CFAP53, SNORD82, KIF14, DDI2, CASC3, SMDT1, RAB7A,
CD68, ANKRD49, CHTF8, SLC23A3, HAPSTR1, SCARNA10, TERB1, ENPP5, FARP2, FBXL12, RPS28, COL23A1, SNORD53, MIR103A2, UBE2N, CPT1B, MYBBP1A, LIN52, CKS2, KTN1, MIPOL1, SNORA61, EDC3, PNO1, BRD9,
SUPT6H, SNHG9, SNORD22, UBE2L3, PARPBP, RPLP1, MIR302C, ASH1L, TBP, UTP4, RPS23, U2AF1, CKAP5, MIR30E, CCAR1, RPS21, SF3B2, FAM32A, DLGAP5, PDF, RPL19, MIR1306, RPL13, SNX17, SNORD19,
COPS7B, RPL10, MRM1, COX6C, NKIRAS1, SNORA17B, MIR194-1, EIF4A1, SLC27A3, RPSA, TSFM, IQCB1, C14orf119, HIGD1B, ACRBP, UBR7, MIR9-2, SLC25A2, NUP88, RPS27L, SKA2, MRPL45, TCP1, SLC25A40, GPBP1L1,
PMPCA, MIR302D, MIR7-1, SNRNP25, SNORA23, WDR27, ITGA10, BIRC5, SNORD88A, RUNDC1, PSMB4, SF3A1, RPL35A, MIR505, SNORA81, HIRIP3, CCDC51, EMC9, UBE2C, SNORD87, GON7, MIR215, MRPS26, SAP18, HBQ1,
MIR25, PSMB3, NUP37, MIR221, ZNF217, AOC2, CDO1, PRRC2A, ADSL, SNORD93, PAIP1, BRD4, FLOT1, RBBP6, TMEM50A, NSA2, SNORD111, RPS5, RBM8A, EIF3G, NETO2, SRRM1, FERMT3, AP4M1, SNORD23,
SNORD34, LCOR, INO80E, RPL23A, SNORD73A, AARS1, DND1, CHCHD1, RUSF1, CYB5R1, MIRLET7D, PPIL1, BLTP1, PAIP2, WAS, RPS8, SNORD65, POLR2K, RPS11, RPLP2, RPS27, SEC24C, SNORD110, MCM5, ZNF616,
NUP98, MIR367, CHD8, TPT1, ATF4, MRI1, TTI1, RPS6, RPS2, P4HA1, MARVELD2, AIRN, NOP56, PNISR, TMEM223, UBAP1L, TATDN2, SNORD88C, TIMM8A, SNORD12, RELA, RBM7, SETDB1, FKRP, MGAT2,
ZMYM1, ARHGAP23, POLH, SNORD92, DHRS11, RLIM, CEP135, SNORA69, HSP90AB1, H2AX, TMEM230, NIPA2, CLINT1, SDF2, RILP, PRELID1, CCDC157, ELP3, PNLDC1, ATP6V0B, TNRC6A, EMSY, RPAIN, ZBTB11, DYRK4,
SNORA44, TLK2, SNORD32A, GARRE1, EIF1, SNORD68, PSMC1, FTL, CDC37, ANKRD61, SNORD1A, C11orf71, SREK1, TMEM240, KIFBP, MIR3064, DENND6A, AKT3, SNHG6, TP53BP1, MIR16-2, SNORA75, SNORD35A, COPG1, SNORD49B,
ZNF740, ANAPC2, MIR98, LIME1, IPO7, GAS5, AKAP8, MSS51, MIR331, TAF7, SYCE2, MIR106B, BRCC3, CCZ1, SAFB, RPL24, SNORD37, OR10Z1, H3-5, SNORD83B, CCNB1IP1, SNORD15B, TXNL4A, MKNK2, OFD1,
SOCS4, EEF2, TMEM88, RPL3, TUBGCP3, KLHDC9, DERL2, HYLS1, SLC35B2, HSPB9, XPO5, YIPF3, MIR150, PDCD6, HIGD1A, ZNF646, HNRNPC, SNORA74A, CISD2, SNORA68, ATP6V0C, ABCF3, NARF, SCARNA9, PTGES3L,
MRPL41, RPS24, MIR324, MIR30D, SNORD52, MRPL17, TXNDC9, BTBD6, MED20, SNORA15, MIRLET7G, ARAF, BEX4, DVL2, RFX5, SNORD1B, SNORA41, MCM7, DONSON, STX5, RBIS, NDUFS1, SNORA33, NR3C1, RBX1,
SNORD47, SLC75A1, ZNF526, TM9SF1, ACTL10, YTHDF2, NCAPD2, ARFGAP2, YY2, RNF111, PDZD11, CEP170, URB2, ZNF292, TENT5D, LATS1, MIR664A, OGA, PPT2, MCTS2, MIR128-1, NRN1L, PDRG1, PSME3, HSD17B8,
ARL16, RPL14, B3GALT2, SNORD67, SRP72, HUS1B, PYCARD, SNORD38A, SLC25A3, PNN, CNOT6, USP34, MSANTD4, VPS25, PSMA4, RLF, IFFO1, MYG1, SNORA28, BAX, TRAPPC4, YWHAQ, SNORD99, ZNF654, SUMF2,
RPS16, SNHG1, UBE2E1, POLR1C, SCARNA8, LYSMD1, MFAP3, RPS4X, PDCD2, TOX4, WAPL, COX11, MRPL18, C6orf120, GFM2, KIAA0753, SP1, AOC3, SNORD55, DTYMK, RPL32, MIR222, NRAS, MPV17, IMPDH2,
RAB24, SCARNA6, PIGQ, B4GALT2, PHB1, TAF9, FAM174C, MIR302A, TATDN3, TRIM59, SNORA20, ELOF1, PHF3, REEP2, RPL13A, UBE2D4, SNORA64, TMEM200B, CDCA2, SNORD42A, RPL36, PISD, RPS27A, CCNB1, SNORA31,
SNORA36B, SCAMP3, TGFBR3L, ILF3, PHF1, SELENOT, TPI1, VPS18, HTR2B, DDX46, STYX, UQCRFS1, MIR29C, SNORD17, R3HDM2, TRMT13, ACACA, DQX1, SLC5A5, KCNJ13, SSR2, METTL6, SNORA30, ZBED6, SUZ12,
HGS, NSD2, HSF5, UBA52, RPL36AL, UBA7, SMG6, MRPL27, HSPB6, SNORD49A, MTERF4, NCOR1, RPL28, CCDC186, ACO2, NEK2, STXBP4, SNORD89, BAP1, BIRC2, ARF6, SNORD72, MIR185, NONO, HAUS3,
SNORA65, ZMIZ2, RPL27, PAN3, TCEAL8, ZNF665, NIFK, SNRNP27, RPL15, RPS13, GRIN2C, PRPF4, NSD3, SLTM, RPL21, KIF4A, SNHG7, SNORD42B, PLIN2, RAB22A, CDKL4, WRNIP1, SNORA2B, SNRPE, SNORA52,
PPIL2, BEX3, SAFB2, SNORD58B, EME1, ZSCAN25, TMEM81, SNORA7A, SNORD71, HNRNPM, MIR15B, GSTO2, MIR30A, ITGB1BP2, DYRK1B, GHRL, LUC7L, EID3, LAMTOR3, WDR1, KHDC4, ALDOC, FBRS, QARS, SNORD90,
IL18BP, SNORD103C, RPS18, DRC9, AATF, SNORD7, SNORA62, CENPI, TOLLIP, SNORD8, CHERP, ELF2, CIRBP, BYSL, ECI1, ENTR1, PSMC4, MIR503, SNORA17A, TOPBP1, NSL1, SNORD70, ZNF878, PCYT2, SYNRG,
FAM114A2, TMEM106A, SNORA3A, MAP4K2, MIS12, RAN, DAXX, HMGN2, SNORA2C, INTS5, MRPL22, MIR200C, AARSD1, RPL6, BUD13, MIR30B, DALRD3, RPS25, RHOF, HNRNPDL, CLASRP, ARHGAP45, SRA1
